increased DNA binding
Schizosaccharomyces pombe, PomBase single-locus phenotype annotations

A molecular function phenotype in which occurrence of DNA binding by a gene product is increased, when a gene or the bound DNA sequence is mutated. The affected gene product may be encoded by the mutated gene, or by a different gene.

Identifier: FYPO:0000657
Parent terms: is a abnormal DNA binding
Child terms with annotated genes: increased DNA binding during cellular response to zinc ion (1)

Genes whose perturbation gives this phenotype (11):
- cbf12 (DNA-binding transcription factor, CBF1/Su(H)/LAG-1 family Cbf12): cbf12delta1-394 (partial_amino_acid_deletion, Not assayed or wild type, Electrophoretic mobility shift assay data) PMID:21858190
- ctp1 (CtIP family endonuclease): ctp1delta (deletion, Other) PMID:19150433
- fbh1 (DNA helicase I, ubiquitin ligase F-box adaptor Fbh1): fbh1-K301A (amino_acid_mutation, Not assayed or wild type, gel electrophoresis) PMID:25165823
- fkh2 (DNA-binding forkhead transcription factor Fkh2): fkh2-S481A (amino_acid_mutation, Not assayed or wild type, gel electrophoresis) PMID:26804917
- mre11 (Mre11 nuclease): mre11-D65N (amino_acid_mutation, Not assayed or wild type, Other) PMID:19150433
- ofd1 (2-oxoglutarate and Fe(2+) dioxygenase domain-containing protein 1): ofd1delta (deletion, Chromatin immunoprecipitation experiment) PMID:22017871
- rad50 (DNA repair protein Rad50): rad50delta (deletion, Other) PMID:19150433
- rap1 (telomere-binding protein Rap1): rap1delta (deletion, Chromatin immunoprecipitation experiment) PMID:22139915
- rtf1 (RNA polymerase I termination factor Rtf1): rtf1-S154L (amino_acid_mutation, Not assayed or wild type, gel electrophoresis) PMID:18723894
- sap1 (switch-activating protein Sap1): sap1-E109D (amino_acid_mutation, Not assayed or wild type, Enzyme assay data) PMID:30026545
- swi6 (heterochromatin (HP1) family chromodomain protein Swi6): swi6-H (partial_amino_acid_deletion, Not assayed or wild type, Electrophoretic mobility shift assay data) PMID:37400983

Further genes annotated to more specific terms (1):
loz1
